# pancreas hypoplasia

Organism: Mus musculus
Source: Mouse Genome Informatics, Mammalian Phenotype annotations of single-gene genotypes

decrease in the number of normal cells in normal arrangement in the pancreas, typically resulting in decreased size

Genes whose perturbation gives this phenotype (3):
- Rdh10 (retinol dehydrogenase 10 (all-trans)): Rdh10<tm1.1Ics>/Rdh10<tm1.1Ics> PMID:21930923; Rdh10<tm2Ics>/Rdh10<tm2Ics> PMID:21930923
- Onecut1 (one cut domain, family member 1): Onecut1<tm1Flem>/Onecut1<tm1Flem> PMID:17400205; Onecut1<tm1Flem>/Onecut1<tm1Flem> PMID:12781686
- Pdx1 (pancreatic and duodenal homeobox 1): Pdx1<tm1.1Stof>/Pdx1<+> PMID:19487809

Further genes annotated to more specific terms (4):
- Atf4 (activating transcription factor 4)
- epi (exocrine pancreatic insufficiency)
- Pbx1 (pre B cell leukemia homeobox 1)
- Thbs1 (thrombospondin 1)

Identifier: MP:0009111
Synonyms: hypoplastic pancreas; pancreatic hypoplasia
Parent terms: is a small pancreas
Child terms with annotated genes: exocrine pancreas hypoplasia (4)
